PFOCR Pathways 2023
Organism: Homo sapiens
Source: Enrichr
Each entry lists genes read from a pathway figure of a published paper.

PMC5678971 F1: ATG101, SEC16A, ULK2, ULK1, ATG13
PMC5831833 F1: ATG3, RHEB, ULK2, ATG14, ATG5, ATG13, ATG12
PMC5679221 F1: RHOA, ILK, RAC1, FYN, CDC42
PMC5679221 F2: ILK, RAC1, IGF1, FYN, GRB2, MTOR, CDC42
PMC5680911 F7: CASP8, TG, CASP9, CASP3, CYP2E1
PMC5680920 F8: FOXA1, EGF, TGFA, PLOD2, EGFR
PMC5681734 F1: ERBB4, ERBB2, ERBB3, NRG1, NRG2, MTOR
PMC3877165 F2: ZAP70, LCK, APC, FMNL1, VAV1, ITK, CDC42
PMC5681992 F3: FGF15, FGF19, FGFR1, FGFR4, NTS, FGFR3, FGFR2
PMC5682390 F1: PHB1, CAD, LOX, FAS, FADD, ADO
PMC5382327 F1: MAVS, TBK1, IRF3, RSAD2, NOD2, TRAF3, IRF7
PMC5682960 F7: PIGQ, BDNF, NPY, PLG, NGF, SEMA7A, VIP, GPI
PMC4197205 F1: CXCL10, IRF1, TRAF6, CCL5, SPHK1
PMC5683904 F7: GSK3B, WNT7A, LRP6, LRP5, FOXJ1, DKK1, WNT4
PMC5683946 F2: PDRG1, FSD1L, ATF3, XBP1, BAX, TRAF2, ATF6, ATF4
PMC5683946 F6: ATF2, UNK, UPF1, MAX, GADD45A, SGK1
PMC5684300 F2: PTH, APC, WNT3A, ROR2, RUNX2
PMC6129509 F10: COL4A1, CCNE1, CDK4, LAMC1, CDK2, BRCA1, FGF11
PMC5686050 F1: TGFB1, IRS2, PI3, IL13RA2, JAK2
PMC5533325 F6: EPO, IL6, IFNG, PIM1, STAM
PMC5686665 F1: ACLY, UGCG, KDSR, FASN, CERK
PMC5687887 F1: HDAC3, IRF3, ATM, CGAS, ATR, ATF4
PMC6167544 F8: GALT, APP, MYD88, IRAK2, TRAF6, IRAK1, IRAK4, TNF
PMC5688216 F1: TEC, CD86, CD4, TH, CD80, CD28, FOXP3
PMC5688854 F1: DGAT2, DGAT1, GPAT2, GPAT4, GPAT3, LPA
PMC5688955 F1: SRC, BAX, BRAF, EGFR, CFTR
PMC7140477 F1: FAS, SLC1A5, SLC2A5, GLS, C2, PDC
PMC5719354 F4: NPR1, ICE1, CRY1, SPIN1, RGL1
PMC5693226 F1: RIDA, PTEN, HES1, MTOR, DLL4
PMC5693858 F10: STAT1, TBK1, IRF3, TYK2, JAK1
PMC7886236 F3: IRS1, MAK, IGF1, EGFR, IGF1R
PMC7892449 F4: NOTCH3, NOTCH4, NOTCH1, NOTCH2, PREB
PMC5695831 F10: STAT5B, IGFBP1, GHR, IGF1, AGPAT1, FOXO1, JAK2
PMC5696077 F3: MYD88, STAT1, IRF3, NLRP3, TIRAP, IL18, IFNAR1, IFNAR2
PMC5696504 F7: AR, BCL9, APC, SOST, RUNX2
PMC5698505 F3: RHEB, PTEN, TSC2, PDK1, HIF1A
PMC5700013 F2: CASP9, BCL2, BAX, CASP3, PCSK9
PMC5700087 F8: SHH, SCUBE2, SMO, GLI2, MMP9, GLI1
PMC6278419 F5: TTR, AHSG, ALB, AMBP, APOH, PLG, FGA, APOB
PMC5700507 F2: IL33, CD86, TSLP, CXCL1, PDC
